Compounds and their targets, Probes & Drugs
Organism: Homo sapiens
Each line gives the genes, then the name.

CYP3A4 (biochemical pActivity 4.4) -> (+)-MAACKIAIN
CYP3A4 (biochemical pActivity 4.4) -> PD118945
CYP3A4 (biochemical pActivity 4.4); ADRA2A (cellular pActivity 6.24) -> AMITRAZ
CYP3A4 (biochemical pActivity 4.4); ALDH1A1 (biochemical pActivity 6.65) -> PD129989
CYP3A4 (biochemical pActivity 4.4); ALOX15 (biochemical pActivity 4.7) -> DEA NONOate
CYP3A4 (biochemical pActivity 4.4); MAPT (biochemical pActivity 4.47); KDM4E (biochemical pActivity 4.4) -> N-BENZYLMETHYLAMINE
CYP3A4 (biochemical pActivity 4.4); TPR (biochemical pActivity 4.82); MAPK1 (biochemical pActivity 4.7) -> CEPHARANTHINE
CYP3A4 (biochemical pActivity 4.48); CYP2C9 (biochemical pActivity 4.41); KDR (biochemical pActivity 7.92) -> PD084250
CYP3A4 (biochemical pActivity 4.5) -> RESORCINOL MONOACETATE
CYP3A4 (biochemical pActivity 4.5) -> Penicillin
CYP3A4 (biochemical pActivity 4.5) -> PD243126
CYP3A4 (biochemical pActivity 4.5); CHRM1 (biochemical pActivity 6.15); CYP2D6 (biochemical pActivity 4.75) -> PD132366
CYP3A4 (biochemical pActivity 4.5); CYP2D6 (biochemical pActivity 5.3) -> ZD 7114 hydrochloride
CYP3A4 (biochemical pActivity 4.5); SLC5A7 (biochemical pActivity 6.17; cellular pActivity 4.77) -> CHOLINE CHLORIDE
CYP3A4 (biochemical pActivity 4.5); SLCO1B1 (cellular pActivity 5.21); SLCO1B3 (cellular pActivity 5.48) -> METHYL CHOLATE
CYP3A4 (biochemical pActivity 4.5); TP53 (biochemical pActivity 8.1) -> PD218437
CYP3A4 (biochemical pActivity 4.51); HCRTR2 (biochemical pActivity 6.56; cellular pActivity 6.64); HCRTR1 (biochemical pActivity 8.7; cellular pActivity 8.77) -> nivasorexant
CYP3A4 (biochemical pActivity 4.54); CYP26A1 (biochemical pActivity 4.4); RARA (agonist; biochemical pActivity 8.7; cellular pActivity 6.96) -> BMS 753
CYP3A4 (biochemical pActivity 4.55) -> WAY-330093
CYP3A4 (biochemical pActivity 4.56); F (cellular pActivity 7.7) -> BMS-433771
CYP3A4 (biochemical pActivity 4.57); CYP2D6 (biochemical pActivity 4.6); FAAH (covalent) -> PD139757
CYP3A4 (biochemical pActivity 4.59) -> LARICIRESINOL
CYP3A4 (biochemical pActivity 4.5; cellular pActivity 5.0); CYP2C19 (biochemical pActivity 4.5; cellular pActivity 5.0); CYP1A2 (biochemical pActivity 4.9; cellular pActivity 5.0) -> PD145344
CYP3A4 (biochemical pActivity 4.6) -> PD002030
CYP3A4 (biochemical pActivity 4.6) -> PD002031
CYP3A4 (biochemical pActivity 4.6) -> Ethyl Orsellinate
CYP3A4 (biochemical pActivity 4.6) -> CHLORAMBEN
CYP3A4 (biochemical pActivity 4.6); CYP1A2 (biochemical pActivity 4.6) -> WAY-627562
CYP3A4 (biochemical pActivity 4.6); KCNH2 (biochemical pActivity 4.48) -> CLARITHROMYCIN
CYP3A4 (biochemical pActivity 4.6); MAPK1 (biochemical pActivity 4.55) -> XANTHOXYLIN
CYP3A4 (biochemical pActivity 4.6); PPARG (partial agonist, agonist, modulator; biochemical pActivity 7.76; cellular pActivity 7.23; drug target) -> Ibrigampar
CYP3A4 (biochemical pActivity 4.62); CALCRL (antagonist; biochemical pActivity 10.65; drug target); RAMP1 (antagonist; biochemical pActivity 10.65; drug target) -> ZAVEGEPANT
CYP3A4 (biochemical pActivity 4.63); ABCB1 (cellular pActivity 4.72) -> LIMONIN
CYP3A4 (biochemical pActivity 4.64) -> BI 224436
CYP3A4 (biochemical pActivity 4.64); KIF18A (biochemical pActivity 8.09) -> KIF18A-IN-13
CYP3A4 (biochemical pActivity 4.66); GLI1 (cellular pActivity 5.15); GLI2 (cellular pActivity 6.04) -> ZERUMBONE
CYP3A4 (biochemical pActivity 4.67); CYP2C19 (biochemical pActivity 4.54); P2RY14 (antagonist; biochemical pActivity 7.63; cellular pActivity 7.63) -> compound A [PMID: 40037063]
CYP3A4 (biochemical pActivity 4.68) -> GS-7340
CYP3A4 (biochemical pActivity 4.7) -> PD011914
CYP3A4 (biochemical pActivity 4.7); AMPC (biochemical pActivity 5.6); CYP1A2 (biochemical pActivity 4.5) -> PD022008
